GO term: positive regulation of exocytosis
Species: Nakaseomyces glabratus CBS 138
Database: Gene Ontology annotations
Description: Any process that activates or increases the frequency, rate or extent of exocytosis.
Identifier: GO:0045921
Synonyms: up regulation of exocytosis; up-regulation of exocytosis; upregulation of exocytosis
Parent terms: is a regulation of exocytosis; is a positive regulation of secretion by cell
Regulates: positively regulates exocytosis
Aspect: biological process
Evidence codes: IEA electronic annotation

Genes annotated directly (2):
- CAGL0C02453g: acts upstream of or within, IEA
- CBK1 (serine/threonine protein kinase CBK1): acts upstream of or within, IEA
